Organism: Homo sapiens
Source: ChEA3 tissue library, breast
Content: genes co-expressed with the factor in samples of this tissue

Co-expressed genes (300):
EGR1, EGR2, NR4A1, FOS, JUN, PER2, BTG2, ZFP36, SRF, CX3CL1, TRIB1, FOSB, ATF3, PPP1R12B, LMOD1, MIDN, DUSP1, C1orf226, CBX7, RP11-958N24.1, ARID5A, RERE, CNN1, ACTA2, MYH11,
BHLHE40, SOCS3, SDC3, MRGPRF, ZFP36L1, VAMP2, ENTREP1, ADGRA2, AK5, KLF4, ADAMTS5, MFAP4, ADAM33, RBPMS, RAI2, NISCH, CSRP1, FILIP1L, SEMA3B, LTBP2, CIC, PDLIM3, CXCL12, AQP1, WDTC1,
SYNPO2, KLF2, PLEKHA4, SUSD6, LRIG1, DCHS1, ARHGEF40, MEF2D, CD34, SPARCL1, AHDC1, SKI, PDZRN3, FZD7, TNN, SLC25A25, RALGDS, GALNT16, HLF, SMOC2, ISM1, LTBP3, ZBTB4, PKD1P1, PODN,
ARHGEF17, SERPING1, JUNB, DCN, TNXB, ANGPTL2, FBXW4, SLIT3, CSRNP1, HIC1, C17orf107, FMO2, TGFBR3, OAZ2, TNS1, ADD1, TRABD2B, NACAD, SYNM, CD93, ZFP36L2, KDM6B, RHOB, LIMS2, PGAP1,
LTBP4, KLF6, STAT5A, ANO1, TNS2, TPPP, IGSF10, GIMAP6, KIAA1217, EZH1, RP11-1212A22.1, FHIP2B, IGF1, SLC27A1, PER1, VEGFD, TRO, MUM1, COLEC12, SMYD1, FOXF2, HDAC7, RASA4, ZNF516, CALCOCO1,
H6PD, MYLK, LENG8, COL14A1, KCTD12, KLF10, GEM, PHLDB1, LDB2, CRY2, ARHGEF10L, CDH5, JAM2, MGRN1, PLEKHO2, STAC2, KIT, R3HDM2, FOSL2, NCOR2, NDRG2, HSPA12B, PDGFD, DIPK2B, ARID5B,
STAT6, RASIP1, JCHAIN, RHOJ, SCN4B, ECM2, RUNX1, CH507-42P11.8, PKD1, A2M, WDR6, TCF4, SYNPO, AL513122.2, SSC5D, TSHZ3, DENND2B, CD248, EMCN, ADRA2A, TSHZ2, CCL14, VWF, ARHGEF15, DUSP8,
TMEM198B, LRP1, PNMA8B, FCGBP, STUM, CIRBP, WDR81, IRS2, ISLR, ADGRL4, FLYWCH1, GSN, MXRA8, SNX1, C1RL, CREBBP, SCARA5, CLEC14A, CRTC3, PTPRB, REPS2, SMARCA2, RAPGEF3, GNG7, OXTR,
CSF1R, MINAR2, MAPKBP1, ITIH5, ADCY4, SSPN, CPXM2, FCGRT, MYADM, ECE1, PIP5K1C, RUNX1T1, TBX3, ATP6V1G1P6, RGL1, SUN2, CACNA1C, GSG1L, EFEMP2, BOC, CYYR1, EBF1, OGN, CHL1, GAS7,
LBH, MBD6, DAB2IP, PKD1P6, GASK1B, SORBS3, NFIC, NOTCH4, ZNF423, STAB1, SELENOP, DAAM2, CGNL1, ZNF853, SEMA3G, NES, GLI3, HSPG2, PLPP3, FRY, CTIF, GIMAP8, SNRK, MLLT6, BBS1,
ZYX, CELSR2, KDR, SETBP1, IRAG1, PDGFRB, NTRK2, DLL4, SCAP, ZSCAN18, DOC2B, ATN1, ZDHHC1, ITPKC, PALM, LAMB2, MMP19, PAK3, COL6A6, ENG, ZNF219, RAB11FIP3, ACVRL1, WEE1, NOTCH3,
ITPKB, KLF9, DPT, S1PR1, ARAP1, TAGLN, ARHGEF25, IGF2, DOCK6, ATF7, PLVAP, EFS, IGHA2, SERPINA3, CACHD1, MCL1, MTMR9LP, ARHGEF34P, AC255361.1, TMEM8B, RP11-1166P10.8, SELENON, LZTS2, RNF150, AC138969.4

Transcription factor: EGR3 (early growth response 3)
